Organism: Homo sapiens
Source: Harmonizome dataset GeneRIF Biological Term Annotations
Set type: biological term
Association: gene-biological term associations from literature-supported statements describing functions of genes
Measurement: association by literature curation

Genes (48):
CDKN1B, CCL21, PLPP3, DKK4, COPS5, SP4, PCNA, HNRNPK, SPP1, CTNNB1, TCF7L2, CCND1, S100P, EGR1, UGT1A1, SP1, IGF1R, PROM1, PTP4A3, NOX1, GHR, NDRG1, APC, ZBTB10, SP3,
LCP1, VCL, MDM2, BIRC5, MIR27A, GSK3B, SNAI1, PXN, CDC42, TNFSF10, VEGFA, ABCB1, MIR21, TGFB1, SOX7, CYP2B6, PTPN13, BCL3, TERF2, TP53, CDK2, CDKN1A, SIRT1

Gene list: sw480
